Gene list: EN ENDOMETRIUM
Species: Homo sapiens
Database: Enrichr library Cancer Cell Line Encyclopedia
Set type: genes highly expressed in a cancer cell line relative to other lines
Resource: https://portals.broadinstitute.org/ccle/home

Genes (106):
ACTG2, GDF9, STK16, EGR4, SPMIP2, GALNT17, ADAMTS9, MSH4, BARX1, SPATA45, KANK4, LOC400794, LOC284749, NPR2, NOG, C22orf46P, FREM3, COLEC11, SPMIP5, GSTA1, MIR1915HG, NALF2, FXYD4, SEC14L4, BSN-DT,
LOC731223, LOC100131354, NUDT9P1, NTRK3, ATCAY, RNASE1, PALM3, LOC100507263, ZNF621, ZNF460, OTX2-AS1, GSTA3, BCORL1, MIR9-2HG, SKIDA1, PDE11A, SLC17A7, XKR4, RAD9B, HEXA-AS1, AACSP1, SHBG, OTX2, ADAMTS9-AS1, LOC100653021,
LOC154092, PDPR, KLHL10, SLC38A4, ARID5B, NTSR2, LRRN2, USP1, FLJ30679, FGFBP3, LINC00052, RAD51B, DAAM2, DLGAP1, RFPL3, C1orf21, TSACC, ANKFN1, MAGEA11, NUDT10, SOX17, STMN2, EDA, GABRG3, HEY1,
ZNF81, RSPH14, INSL3, COLGALT2, RRAD, LOC100505606, RAI2, LOC100505601, EGR2, KIF6, LOC100506816, MEIS3, MAML2, LINC01816, TMEM8B, CALR3, LOC100130502, RNF19A, TOGARAM2, LOC100272217, LOC100130700, LOC100507475, XPR1, RFPL2, RND2,
KCNK17, COL26A1, ARPC5, JPH3, LOC100507468, LOC100507043
